# Bolwig's organ development (GO:0055034)

Organism: Drosophila melanogaster
Source: FlyEnrichr library GO Biological Process 2018
Set type: genes annotated to a Gene Ontology biological process

Genes (9):
ato, beat-Ia, eya, Fas2, hh, ptc, smo, so, tll
